Calcium channel auxiliary gamma subunits (CACNG)
Homo sapiens, HGNC gene groups

Voltage-dependent calcium channels ( VDCCs ) are a group of voltage-gated ion channels found in the membrane of excitable cells ( e.g., muscle, glial cells, neurons, etc.) with a permeability to the calcium ion Ca 2+. These channels are slightly permeable to sodium ions, so they are also called Ca 2+ -Na + channels, but their permeability to calcium is about 1000-fold greater than to sodium under normal physiological conditions. At physiologic or resting membrane potential, VDCCs are normally closed. They are activated ( i.e., opened) at depolarized membrane potentials and this is the source of the 'voltage-dependent' epithet. The concentration of calcium (Ca 2+ ions) is normally several thousand times higher outside of the cell than inside. Activation of particular VDCCs allows Ca 2+ to rush into the cell, which, depending on the cell type, results in activation of calcium-sensitive potassium channels, muscular contraction, excitation of neurons, up-regulation of gene expression, or release of hormones or neurotransmitters. VDCCs have been immunolocalized in the zona glomerulosa of normal and hyperplastic human adrenal, as well as in aldosterone -producing adenomas (APA), and in the latter T-type VDCCs correlated with plasma aldosterone levels of patients. Excessive activation of VDCCs is a major component of excitotoxicity, as severely elevated levels of intracellular calcium activates enzymes which, at high enough levels, can degrade essential cellular structures. References: PMID:17652770.

Identifier: HGNC group 1511
Parent terms: subgroup of Calcium voltage-gated channel subunits (CACN); subgroup of Tetraspan junctional complex superfamily

Members (8):
- CACNG1 (calcium voltage-gated channel auxiliary subunit gamma 1)
- CACNG2 (calcium voltage-gated channel auxiliary subunit gamma 2)
- CACNG3 (calcium voltage-gated channel auxiliary subunit gamma 3)
- CACNG4 (calcium voltage-gated channel auxiliary subunit gamma 4)
- CACNG5 (calcium voltage-gated channel auxiliary subunit gamma 5)
- CACNG6 (calcium voltage-gated channel auxiliary subunit gamma 6)
- CACNG7 (calcium voltage-gated channel auxiliary subunit gamma 7)
- CACNG8 (calcium voltage-gated channel auxiliary subunit gamma 8)
